increased type II pneumocyte number
Mus musculus, Mouse Genome Informatics, Mammalian Phenotype annotations of single-gene genotypes

greater number of the granular and roughly cuboidal cells typically found at the alveolar-septal junction that modulate the fluid surrounding the alveolar epithelium by secreting and recycling surfactants, and also contribute to tissue repair and can differentiate after injury into a type I pneumocyte; type II cells cover a much smaller surface area than type I cells (less than 5 percent), but are much more numerous and contain lamellar bodies on the apical surface where surfactant is stored

Identifier: MP:0010810
Synonyms: increased AT2 number; increased ATII number; increased Cuboidal type II cell number; increased granular pneumocyte number; increased Great alveolar cell number; increased Lung type 2 cell number
Parent terms: is a abnormal type II pneumocyte morphology
Child terms with annotated genes: reactive type II pneumocyte hyperplasia (1)

Genes whose perturbation gives this phenotype (13):
- Cebpa (CCAAT/enhancer binding protein alpha): Cebpa<tm1Gjd>/Cebpa<tm1Gjd> PMID:11683182; Cebpa<tm1Kgx>/Cebpa<tm1Kgx> PMID:8798745
- Adgrf5 (adhesion G protein-coupled receptor F5): Adgrf5<tm1Shiro>/Adgrf5<tm1Shiro> PMID:23922714
- Hoxa5 (homeobox A5): Hoxa5<tm1Rob>/Hoxa5<tm1Rob> PMID:17003488
- Lipa (lipase A, lysosomal acid type): Lipa<tm1Hodu>/Lipa<tm1Hodu> PMID:14644759
- Nr3c1 (nuclear receptor subfamily 3, group C, member 1): Nr3c1<tm1Gsc>/Nr3c1<tm1Gsc> PMID:14578211
- Sftpd (surfactant associated protein D): Sftpd<tm1Haw>/Sftpd<tm1Haw> PMID:15310555
- Sftpc (surfactant associated protein C): Sftpc<tm1Swg>/Sftpc<tm1Swg> PMID:12519727
- Errfi1 (ERBB receptor feedback inhibitor 1): Errfi1<tm1.1Jwj>/Errfi1<tm1.1Jwj> PMID:19710174
- Bmper (BMP-binding endothelial regulator): Bmper<tm1Cpat>/Bmper<+> PMID:19221194
- Igf1 (insulin-like growth factor 1): Igf1<tm1Arge>/Igf1<tm1Arge> PMID:12591604
- Gli2 (GLI-Kruppel family member GLI2): Gli2<tm1Alj>/Gli2<tm1Alj> PMID:9731531
- Cldn18 (claudin 18): Cldn18<tm1(KOMP)Vlcg>/Cldn18<tm1(KOMP)Vlcg> PMID:24787463
- Fstl1 (follistatin-like 1): Fstl1<tm1.1Ning>/Fstl1<tm1.1Ning> PMID:21482757

Further genes annotated to more specific terms (1):
- Copa (coatomer protein complex subunit alpha)
